Organism: Danio rerio
Source: FishEnrichr library GO Biological Process GeneRIF Predicted zscore
Set type: genes predicted for the term from their co-expression with genes already linked to it

Genes (102):
- rad21a (RAD21 cohesin complex component a)
- rer1 (retention in endoplasmic reticulum sorting receptor 1)
- chd7 (chromodomain helicase DNA binding protein 7)
- pes1 (pescadillo ribosomal biogenesis factor 1)
- snai1a (snail family zinc finger 1a)
- brd2a (bromodomain containing 2a)
- etv5b (ETS variant transcription factor 5b)
- yap1 (Yes1 associated transcriptional regulator)
- nucleolin (nucleolin multifunctional protein)
- rac1a (Rac family small GTPase 1a)
- greb1 (growth regulating estrogen receptor binding 1)
- bmp2b (bone morphogenetic protein 2b)
- nipblb (NIPBL cohesin loading factor b)
- cyp26a1 (cytochrome P450 family 26 subfamily A member 1)
- ssrp1a (structure specific recognition protein 1a)
- gar1 (GAR1 ribonucleoprotein)
- ddx39ab (DExD-box helicase 39Ab)
- med24 (mediator complex subunit 24)
- vrtn (vertebrae development associated)
- vox (ventral homeobox)
- lamb1a (laminin subunit beta 1a)
- tbx16 (T-box transcription factor 16)
- ddx27 (DEAD-box helicase 27)
- dvl2 (dishevelled segment polarity protein 2)
- mych (myelocytomatosis oncogene homolog)
- alcamb (activated leukocyte cell adhesion molecule b)
- smarcc1a (SWI/SNF related BAF chromatin remodeling complex subunit C1a)
- vangl2 (VANGL planar cell polarity protein 2)
- leo1 (LEO1 component of Paf1/RNA polymerase II complex)
- wee1 (WEE1 G2 checkpoint kinase)
- tdgf1 (teratocarcinoma-derived growth factor 1)
- xylt1 (xylosyltransferase I)
- gli2b (GLI family zinc finger 2b)
- fgf3 (fibroblast growth factor 3)
- lft1 (lefty1)
- elovl7b (ELOVL fatty acid elongase 7b)
- nod2 (nucleotide-binding oligomerization domain containing 2)
- pnrc2 (proline-rich nuclear receptor coactivator 2)
- jam2a (junctional adhesion molecule 2a)
- slc16a1b (solute carrier family 16 member 1b)
- igfbp6b (insulin like growth factor binding protein 6b)
- klf17 (KLF transcription factor 17)
- pcna (proliferating cell nuclear antigen)
- tsen54 (TSEN54 tRNA splicing endonuclease subunit)
- lama1 (laminin subunit alpha 1)
- slc43a1a (solute carrier family 43 member 1a)
- gpc4 (glypican 4)
- cers2b (ceramide synthase 2b)
- prickle1b (prickle homolog 1b)
- pip5k1aa (phosphatidylinositol-4-phosphate 5-kinase, type I, alpha, a)
- sox19a (SRY-box transcription factor 19a)
- pou5f3 (POU domain, class 5, transcription factor 3)
- smarca4a (SWI/SNF related BAF chromatin remodeling complex subunit ATPase 4a)
- otx2a (orthodenticle homeobox 2a)
- fbl (fibrillarin rRNA 2'-O-methyltransferase)
- id1 (inhibitor of DNA binding 1, HLH protein)
- grhl3 (grainyhead like transcription factor 3)
- dkc1 (dyskerin pseudouridine synthase 1)
- actl6a (actin like 6A)
- tbxta (T-box transcription factor Ta)
- cdx4 (caudal type homeobox 4)
- hdac1 (histone deacetylase 1)
- gbx1 (gastrulation brain homeobox 1)
- dhx16 (DEAH-box helicase 16)
- ewsr1a (EWS RNA binding protein 1a)
- snu13b (SNU13 homolog, small nuclear ribonucleoprotein b (U4/U6.U5))
- etv4 (ETS variant transcription factor 4)
- amotl2a (angiomotin like 2a)
- igf2bp1 (insulin like growth factor 2 mRNA binding protein 1)
- sox11b (SRY-box transcription factor 11b)
- her1 (hairy-related 1)
- fzd7a (frizzled class receptor 7a)
- akap12b (A-kinase anchoring protein 12b)
- hes3 (hes family bHLH transcription factor 3)
- sae1 (SUMO1 activating enzyme subunit 1)
- ybx1 (Y box binding protein 1)
- ccnd1 (cyclin D1)
- her7 (hairy and enhancer of split related-7)
- nog1 (noggin 1)
- fgf4 (fibroblast growth factor 4)
- frem1b (Fras1 related extracellular matrix 1b)
- wnt5b (wingless-type MMTV integration site family, member 5b)
- znf703 (zinc finger protein 703)
- fgfr1a (fibroblast growth factor receptor 1a)
- stm (starmaker)
- il7r (interleukin 7 receptor)
- pard6gb (par-6 family cell polarity regulator gamma b)
- elavl1a (ELAV like RNA binding protein 1a)
- ror2 (receptor tyrosine kinase-like orphan receptor 2)
- apela (apelin receptor early endogenous ligand)
- hes6 (hes family bHLH transcription factor 6)
- ftr82 (finTRIM family, member 82)
- hcfc1a (host cell factor C1a)
- ctcf (CCCTC-binding factor (zinc finger protein))
- chrd (chordin)
- dkk1b (dickkopf WNT signaling pathway inhibitor 1b)
- smo (smoothened, frizzled class receptor)
- dld (deltaD)
- sall4 (spalt-like transcription factor 4)
- cenpw (centromere protein W)
- tor1 (torsin family 1)
- sp5l (Sp5 transcription factor-like)

Set: negative regulation of non-canonical Wnt signaling pathway (GO:2000051)
